hypertrophic chondrocyte
Danio rerio, ZFIN single-gene phenotypes, by affected structure or process

A terminally differentiated chondrocyte that differentiates in the late embryonic growth plate of bone.

Identifier: ZFA:0009313
Synonyms: hypertrophic chondrocytes
Parent terms: is a chondrocyte
Aspect: zebrafish anatomy

Genes whose perturbation gives this phenotype (1):
- xylt1 (xylosyltransferase I): (increased amount) xylt1<b1128/b1128> (AB) ZDB-PUB-110914-16
